Organism: Drosophila melanogaster
Source: Alliance of Genome Resources disease annotations
Evidence codes: IEA electronic annotation

Associated genes (6):
- CAH1 (Carbonic anhydrase 1): marker via orthology, IEA based on Ca2 (Rno)
- cd (cardinal): marker via orthology, IEA based on MPO (Hsa)
- CG10211 (uncharacterized protein): marker via orthology, IEA based on MPO (Hsa)
- cysu (Curly Su): marker via orthology, IEA based on MPO (Hsa)
- Prestin (prestin): implicated via orthology, IEA based on SLC26A1 (Hsa)
- Pxt (Peroxinectin-like): marker via orthology, IEA based on MPO (Hsa)

Further genes annotated to more specific terms (2):
ClC-c CG10939

Disease: calcium oxalate nephrolithiasis
A nephrolithiasis that is characterized by characterized by stones composed of calcium oxalate and that has material basis in compound heterozygous mutation in the SLC26A1 gene on chromosome 4p16.
Identifier: DOID:0080652
Synonyms: calcium oxalate urolithiasis; CAON
Parent terms: is a nephrolithiasis
Child terms with annotated genes: hypophosphatemic nephrolithiasis/osteoporosis (1); X-linked nephrolithiasis type I (1)
